Natural killer (NK) cells, Splenocytes
Mus musculus, singleCellBase

Papers: An Agonistic Anti-CD137 Antibody Disrupts Lymphoid Follicle Structure and T-Cell-Dependent Antibody Responses
Tissue: Splenocytes

Markers, PMID 32699843 (1):
- Ncr1 (natural cytotoxicity triggering receptor 1)
